CASZ1 (castor zinc finger 1)
Homo sapiens, ChEA3 tissue library, hematopoietic

Content: genes co-expressed with the factor in samples of this tissue

Co-expressed genes (300):
RP11-160C18.2 ANKRD54 PGAM1P7 MRC1 RP11-14I17.1 DUSP26 KCNH7 RP1-50A13.1 GEMIN8P4 RP11-204M4.1 CTNNA1 OPN1MW PLA2G6 GTF3C4 CDC42BPG MRPL44 ARID5A MKNK2 RP11-10L12.1 CLUHP4 PIGHP1 EPHA4 RP11-728C8.1 LRIT2 C1QL3
CSRNP1 DNAJB14 FBRS CDKN2AIP DUTP2 AFF4 NPRL2 RP11-631M21.7 CSNK1D BTBD6 RNF168 MAPK7 KAT6A HMHB1 TSPAN14 PPP1R15A RP11-611O2.3 PHF1 ICOSLG JUND CHD2 UBQLN1 RTP5 FMNL1 AC136352.3
PLEKHM2 IGHV1OR16-3 CFL1P3 SMAD1 ALPG PIM3 RBM38 WDR47 UBALD1 COP1P1 RP11-383F6.1 SEPTIN14P21 FZR1 BTG1 AFF1 KIR2DL4 AC093162.5 KLF13 LYARP1 BRD2 CYTH1 USP7 NFKB2 RP11-1084A12.1 BCR
ULK1 TRAF4 AKAP17A HAPSTR1 CBX4 RNF19B MEF2D DYRK1A METRNL RPSAP36 PHB1P5 H1-10 EZR FOSL2 DTX1 TNK2 NXF5 E2F1 REXO1 FCRL1 RP11-583F24.4 RP11-382J24.2 ZSWIM8 CAMK2D SF1
TMEM127 LIMD2 DGKD MAFK CTB-70D19.1 BAZ2A IGKV2D-14 KDM6B C1QTNF8 IGHV1-12 SETP21 VN1R93P RP11-277P12.6 PFKFB3 HIP1R NANOGP6 GTF2IP6 DUSP8 CIC KDM2A OTP RP11-568K15.2 CCNL1 CRY2 PDSS2
RP11-91P24.1 DNAJB2 MIDN DOCK8 SYVN1 RPL10P15 TRIM33 KCMF1 TAPT1 RP11-745A24.3 SPATA2L MAPK8IP3 UBALD2 ARHGAP33 MANBAL GTF2IP2 GTPBP1 KMT2D RP11-829H16.1 RELA IRS2 RELB MEX3C ZC3H12A SDE2
IGHV5-78 ARL8A STRN4 SBF1 RIPOR1 MTND4P15 CXCR4 FAM53B RLIM RAPGEF1 ANAPC2 ARAP2 SIAH2 BORCS7-ASMT PDCD1 ALPI MARF1 CASP12 UBN1 ELF2 MTND4LP7 RP11-460E7.9 WASL MTND3P23 ELF1
PLEKHM1P1 MLXIP RELT CLASRP HNRNPL PNPLA2 RARA TXNP7 AC090958.5 KRT8P3 HLA-B MAPKAPK2 RABGEF1 KCNA2 IGKV2-23 GAL3ST2 KRT8P7 IGHVIII-82 CHST15 COX6CP17 CLPS CLK1 TMEM243 RP11-697E2.9 LRCH4
BTG2 RNPS1P1 SBNO2 JMJD7-PLA2G4B IQSEC1 TNFAIP3 LENG8 RGS17 PPP1R16B PELI1 KLHL6 LPCAT4 EHD1 PKD1P1 LEMD2 CH507-42P11.8 JUNB CNNM3 PER1 FECHP1 STX4 N4BP3 AGFG1 H2AC2P TP53I13
SMURF1 NDOR1 TMEM259 RP11-674E16.1 ATXN1L SPPL2B LAPTM5 SERTAD2 HELZ2 USF2 AC104650.1 RP11-958N24.1 AC016894.1 CCDC88B TYW3 DOT1L DCAF15 FBXW11 RP11-11C20.1 CLEC2D UBAP1 KDM5C RP11-1212A22.1 MBD6 HLX
INO80 ATXN7L3 PRR7 TRAPPC6B TUBGCP2 NFKBID SRRM2 TTC7A BCL3 TRABD CHMP4B GRK2 RP11-15J10.9 IGLVIVOR22-2 SETD1B SELENOO CCNQP1 PPP1R18 FURIN SMCHD1 NOP53 ZNF644 MYO15B AC004854.5 SFPQ
ZNF316 HIPK1 IL21R AC005008.3 ZFP36L1 GABARAPL1 ASTL ANKRD10 ETV7 BEST3 KMT2C AUTS2 MCRIP1 CCDC85C SIRPG RPL3P13 OR4N3P SYNE3 MOAP1 KLF6 JUN REPIN1 NDUFAF4P3 PPP1R15B ASIC2
